Organism: Homo sapiens
Source: miEAA, GO Annotations indirect mature

microRNAs (10):
hsa-let-7b-5p hsa-miR-34a-3p hsa-miR-1301-3p hsa-miR-26b-5p hsa-miR-484 hsa-miR-320a-3p hsa-miR-412-3p hsa-miR-432-5p hsa-miR-544a hsa-miR-615-3p

microRNA set: negative regulation of fatty acid metabolic process (GO:0045922)
